# NILUTAMIDE

Organism: Homo sapiens
Source: Probes & Drugs

Targets (18):
- ALOX12 (arachidonate 12-lipoxygenase, 12S type): biochemical pActivity 5.2
- AR (androgen receptor): antagonist; biochemical pActivity 7.1; cellular pActivity 7.14; drug target
- CHRM1 (cholinergic receptor muscarinic 1): biochemical pActivity 6.85
- CYP1A2 (cytochrome P450 family 1 subfamily A member 2): biochemical pActivity 5.55
- CYP2C19 (cytochrome P450 family 2 subfamily C member 19): biochemical pActivity 6.6
- CYP2C9 (cytochrome P450 family 2 subfamily C member 9): biochemical pActivity 4.6
- CYP2D6 (cytochrome P450 family 2 subfamily D member 6 (gene/pseudogene)): biochemical pActivity 4.9
- CYP3A4 (cytochrome P450 family 3 subfamily A member 4): biochemical pActivity 5.15
- KMT2A (lysine methyltransferase 2A): biochemical pActivity 4.6
- LMNA (lamin A/C): biochemical pActivity 5.75
- MEN1 (menin 1): biochemical pActivity 4.6
- NFKB1 (nuclear factor kappa B subunit 1): biochemical pActivity 5.15
- NPSR1 (neuropeptide S receptor 1): biochemical pActivity 4.6
- PDE4D (phosphodiesterase 4D): biochemical pActivity 4.55
- PGR (progesterone receptor): biochemical pActivity 4.9
- RORC (RAR related orphan receptor C): biochemical pActivity 4.8
- TP53 (tumor protein p53): biochemical pActivity 4.5
- TSHR (thyroid stimulating hormone receptor): biochemical pActivity 6.9
